# hsa-miR-493-3p

Organism: Homo sapiens
Source: DIANA-TarBase v9

Targets supported by HITS-CLIP (253):
SNX6, EIF3B, RPA1, MTDH, NFASC, ACTR1A, SEC23A, HNRNPH3, TRRAP, NTAN1, MAP1B, CDCA8, NT5DC2, ENSG00000285901, STMN2, SYNE2, SAR1A, VASP, ZEB2, LRIG1, MARCHF7, SLC5A6, GFPT1, TMEM108, NCDN,
MARCHF6, ATOSB, CMTM6, PITPNA, PTBP2, AHCTF1, HSPB1, SPTAN1, FTL, GREM1, ZNF706, SGK1, NCALD, LRRC8B, PLEC, SECISBP2, CLTC, SEPTIN2, OBSCN, DLST, DECR1, ATP2A2, CNOT10, ARFGEF3, RAP2B,
PRPF8, MOCOS, NFIA, PYGB, KLF4, CHD4, CCND1, KHDC4, RNF5, TTI1, CNN3, CLCN4, SYBU, KLF7, PCDH7, PSMB1, CUL7, PITPNC1, SERPINE2, SPARC, NRP1, ACTN1, FBXO7, GRINA, GPR45,
BCOR, STK4, PPP1R14B, PREP, LARGE1, CHD8, SPTBN1, DYNC1H1, UBE3C, PRDM2, NUP98, SLC43A2, COX8A, ROCK1, KMT2A, PERP, RPS6KC1, PSMC3IP, TRAK2, PLS3, GOLGA5, YIPF3, TMEM59, DDX17, SCN3A,
BAZ1B, ZNF281, ASCC2, SNTA1, MAP2, NFIX, TOX3, LRRTM2, GSTP1, IGFBP5, TTN, STXBP5, EPRS1, VPS13D, HIPK3, MYH9, PPP1CB, ACTN4, ACTB, CNTFR, SEL1L, MYOF, PFKP, FSCN1, ZMYM2,
TIMP1, MYCBP2, SUPT6H, COL6A2, KDM4A, POTEI, TAF10, ENSG00000255872, ENSG00000285827, RBM24, GOLGA4, SLC66A2, ENSG00000284989, PRKCSH, PRMT7, EFNA3, MYL2, CNIH1, SEPHS1, ENSG00000285238, TLN1, ACIN1, EIF3A, NDRG2, HDLBP,
DPYSL5, ENSG00000284292, PLCL1, THOP1, ALDH1L2, PTPRR, RPL35, SERPINB1, MYO1C, NCOR2, WEE1, TNRC6B, STAT6, PPIP5K2, ACTG1, HNRNPC, ZBTB37, COL6A1, CCND2, PIK3R1, ASNS, VIM, KPNB1, DKK3, MYO1D,
RARS1, POSTN, KMT2C, MLLT3, CD36, TMEM109, APOBEC2, TENM2, NUP160, MT-ND5, NAV2, ASPN, CCNA2, TYMS, RAN, ARL8B, ADGRG2, AGO2, RPS6, SETD5, FLNA, FN1, ESYT1, AKAP9, PIANP,
CPED1, ACO1, GPI, CHD9, RPS6KA5, GJA1, ZBTB34, MYH10, NDRG4, TGFBI, GBE1, MAPRE2, PLEKHG2, SPATS2L, MYL12B, SMAD2, ARHGEF11, SLC19A1, CIT, IARS1, GARS1, PDHB, ATP2B1, API5, MAST1,
UBR4, HSPH1, FOXP4, VWF, SPCS3, SND1, TIMP2, LRP1B, ATP5PB, HDGFL3, SIAH1, ADCYAP1R1, NCOA1, ARPC1B, SEC22B, AFF1, FUT9, ZCCHC14, TRAPPC10, QSER1, SP3, KIF1B, STAG1, ZNF277, RUVBL1,
FLNB, EPAS1, HIF1A

Targets supported by Western Blot (1):
- HNF4A (hepatocyte nuclear factor 4 alpha)
